vacuole fusion, non-autophagic
Drosophila melanogaster, Gene Ontology annotations

The fusion of two vacuole membranes to form a single vacuole.

Identifier: GO:0042144
Synonyms: homotypic vacuole fusion; homotypic vacuole fusion (non-autophagic); homotypic vacuole fusion, non-autophagic; vacuole fusion (non-autophagic)
Parent terms: is a vacuole fusion
Aspect: biological process
Evidence codes: IBA biological aspect of ancestor

Genes annotated directly (2):
- Vps16A (Vacuolar protein sorting 16A): involved in, IBA
- Ykt6 (YKT6 v-SNARE): involved in, IBA
